Disease: craniosynostosis 7
Species: Rattus norvegicus
Database: Alliance of Genome Resources disease annotations
Description: A craniosynostosis characterized by skull deformity and the inability of the skull's growth to keep up with the developing brain that has material basis in a weakly penetrant heterozygous mutation in the SMAD6 gene on chromosome 15q22, typically with the risk allele of a common variant near the BMP2 gene on chromosome 20p12, resulting in potential intracranial pressure elevation.
Identifier: DOID:0060912
Synonyms: craniosynostosis 7, digenic; CRS7; CRS7, DIGENIC
Parent terms: is a digenic disease; is a craniosynostosis
Evidence codes: IEA electronic annotation

Associated genes (1):
- Smad6 (SMAD family member 6): implicated via orthology, IEA based on SMAD6 (Hsa)
